Organism: Sus scrofa
Source: Gene Ontology annotations
Aspect: molecular function
Evidence codes: IBA biological aspect of ancestor; IEA electronic annotation; ISS sequence or structural similarity

Genes annotated directly (1):
- ACP5 (acid phosphatase 5, tartrate resistant): enables, ISS; IEA

Genes annotated directly: enables, IEA (7):
ALKBH3, FTO, HAAO, HIF1AN, PHYH, SNCA, TF

Genes annotated directly: enables, IBA (16):
- A0A286ZRK1
- FTMT (ferritin mitochondrial)
- A0A5G2QZD3
- A0A287AF21
- A0A287B9Z5
- EGLN3 (egl-9 family hypoxia inducible factor 3)
- DNAJC24 (DnaJ heat shock protein family (Hsp40) member C24)
- I3LP88
- F1RXT0
- F1SJA8
- A0A8D0YZP3
- FTHL17 (ferritin heavy chain like 17)
- F1SUK9
- FTH1 (ferritin heavy chain 1)
- LOC102162930
- A0A8W4FM29

Genes annotated directly: enables, IBA; IEA (6):
- ALKBH1 (alkB homolog 1, histone H2A dioxygenase)
- ALKBH2 (alkB homolog 2, alpha-ketoglutarate dependent dioxygenase)
- CDO1 (cysteine dioxygenase type 1)
- EGLN1 (egl-9 family hypoxia inducible factor 1)
- FXN (frataxin)
- ISCU (iron-sulfur cluster assembly enzyme)

GO term: ferrous iron binding
Binding to a ferrous iron ion, Fe(II).
Identifier: GO:0008198
Parent terms: is a iron ion binding
